Structure: stomach squamous epithelium
Species: Mus musculus
Database: Alliance of Genome Resources curated wild-type expression
Identifier: EMAPA:35824
Parent terms: is a stomach epithelium
Aspect: anatomical structure

Genes expressed here (3):
- Isl1 (ISL1 transcription factor, LIM/homeodomain): (TS28, RT-PCR) PMID:21220053
- Lypd3 (Ly6/Plaur domain containing 3): (TS27, immunohistochemistry) PMID:21339181; (TS28, immunohistochemistry) PMID:21339181
- Pglyrp3 (peptidoglycan recognition protein 3): (TS28, immunohistochemistry) PMID:15177568
